Set: YT
Species: Homo sapiens
Database: Harmonizome dataset COSMIC Cell Line Gene Mutation Profiles
Description: Human T/NK cell leukemia cell line, established from the pericardial fluid of a 15-year-old man with acute lymphoblastic leukemia (ALL) at relapse (with accompanying thymoma) in 1983. (BRENDA Tissue and Enzyme Source Ontology, BTO_0005228)
Set type: cell line
Association: gene-cell line associations by mutation of gene in cell line
Measurement: gene mutation by data aggregation

Genes (935):
ABCA10 ABCA5 ABCA6 ABCA9 ABCC11 ABCC12 ABCC3 ABCC9 ABL1 ABLIM2 ACAD10 ACBD4 ACOD1 ACP1 ACY1 ADAM12 ADAM2 ADAMDEC1 ADAMTS1 ADAMTS9 ADAMTSL2 ADCY5 ADGRA1 ADGRA3 ADGRF2P
ADGRF3 ADGRV1 ADH6 ADH7 ADRA2C AFAP1L1 AFF2 AGAP1 AGO4 AGRN AK9 AKAP4 AKAP9 AKNA ALDH9A1 ALOXE3 ALPG ALX4 AMOTL1 ANGPT4 ANK2 ANKIB1 ANKRD17 ANKRD18A ANKRD30A
ANKRD44 ANKRD46 ANKRD50 ANO5 APAF1 APC APLF APOB APOL2 APPBP2 AQR ARFIP1 ARG1 ARHGAP23 ARHGAP42 ARHGAP5 ARHGEF12 ARHGEF33 ARID4A ARL5A ARMC2 ARMC7 ARR3 ASAH1 ASB11
ASB18 ASCC3 ASH2L ASIC5 ASTN2 ATAD5 ATG2B ATM ATN1 ATP13A1 ATP2B2 ATRNL1 ATXN3 ATXN3L AUTS2 AVPR1A AXDND1 AXL B3GAT1 BBIP1 BCAS3 BCLAF1 BEAN1 BHLHE40 BIRC6
BLTP1 BMS1 BOD1L1 BPGM BPIFB2 BPTF BRCC3 BRD4 BRPF3 BRSK2 BRWD1 BTBD8 C1QB C1QC C1QTNF2 C4BPB C6 CA10 CA5A CACNA1I CACNA2D4 CALU CAMK2G CAMTA1 CAND2
CAPS2 CARD6 CASS4 CBLN1 CBLN4 CCDC110 CCDC141 CCDC144CP CCDC144NL CCDC88C CCNA2 CCNB3 CCNG2 CD1B CD22 CD44 CDC16 CDC37L1 CDH5 CDHR2 CDHR3 CDK19 CDK5RAP1 CDX1 CDYL
CELSR2 CENPF CEP152 CEP170B CEP250 CEP290 CERS2 CFAP251 CFAP44 CFAP58 CFAP65 CGNL1 CHD6 CHD7 CHD9 CHRNA7 CHRNG CHST3 CKAP2 CLEC11A CLEC16A CLEC1B CLEC5A CLIC3 CLSPN
CMA1 CNGA3 CNTLN CNTN4 COL11A1 COL12A1 COL17A1 COL1A1 COL22A1 COL25A1 COL4A3 COL5A2 COL7A1 COMMD1 CORO1A CPAMD8 CPAP CPNE6 CRB1 CREBZF CRIPAK CRYBB1 CRYBG1 CRYGD CSK
CSMD2 CTTN CUL9 CWH43 CX3CL1 CYFIP1 CYP1B1 CYP2B6 CYP2F1 CYP3A7 D2HGDH DAPK1 DCAF17 DCC DCHS1 DCHS2 DCLK1 DCLRE1C DCTN1 DCTN4 DEFB118 DENND1A DENND2D DENND4A DENND5A
DGUOK DHRS13 DHTKD1 DHX30 DHX38 DHX9 DISP1 DISP2 DLC1 DLL4 DMBT1 DMD DMGDH DMRTA1 DNA2 DNAH1 DNAH11 DNAH14 DNAH2 DNAH6 DNAH9 DNAJC5B DOCK1 DOCK10 DPPA4
DRC4 DSG3 DSG4 DSP DST DUOX1 DUSP6 DVL1 DVL3 DYNC2H1 DYNLT2 DYRK4 DYSF DYTN ECHDC3 ECI1 ECI2 EEF2 EGR1 EHD4 EIF2AK2 EIF4A2 EMC1 EPHA7 EPPK1
ERCC1 ERLEC1 ERP44 ESPN ESX1 ETFDH EVC EXO1 EXOC5 EZH2 F10 F11 FAM110B FAM110C FAM181A FAM81B FAR1 FASTKD1 FAT1 FAT2 FAT3 FBF1 FBLIM1 FBN1 FBN3
FBXO10 FBXO42 FDFT1 FER1L6 FETUB FGD4 FJX1 FLG FLNB FLNC FMO5 FPGS FREM3 FRY FSCB FSTL4 FTO GABRA5 GABRB1 GAP43 GAPT GCLC GFRAL GGT1 GGTLC2
GIMAP8 GIN1 GK2 GLP2R GMDS GMPPA GNAS GNL2 GOLGA3 GOLGA8IP GPC5 GPHN GPR139 GPR142 GREB1 GRHL2 GRID2IP GRIN2B GRIP2 GRM3 GTSE1 GULP1 GUSB GXYLT1 GXYLT2
GYS2 H1-4 H2AC13 H2AC14 H3C10 HAS1 HCK HDAC2 HEATR4 HEXIM2 HGSNAT HIPK3 HIVEP1 HLA-B HLA-DRA HMCN1 HMGXB3 HOXA9 HOXD9 HPS1 HPSE2 HSD11B2 HTR3A HYDIN IARS2
IFRD1 IGSF23 INCENP INO80 INPP5B INPP5J INPPL1 INSL4 IPO13 IPO7 IPO8 IQCC IRS4 ITGAE ITGB3 ITGB4 ITPR3 ITPRID2 IZUMO3 JADE1 JAG1 JAG2 JAK1 JPH1 JUP
KALRN KATNA1 KAZALD1 KCNAB1 KCNC3 KCNH5 KCNIP3 KCNK10 KCNMA1 KCNU1 KCTD16 KCTD5 KDM3A KDM4B KIAA1217 KIF13B KIF19 KIF27 KIR2DL1 KIR3DL1 KIR3DL3 KLC3 KLHL23 KLHL24 KLHL28
KLK14 KLK8 KMT2C KMT2D KNDC1 KRR1 KRT17 KRT19 KRT6C KRT7 KRT73 KRT86 KRTAP4-16 KRTAP6-3 KRTAP9-4 KSR2 L3MBTL4 LAIR2 LAMA3 LAMA4 LAMB1 LAMB2 LCE2B LCLAT1 LCT
LIPI LMAN1L LRCH3 LRIT1 LRP1B LRP2 LRP6 LRRC27 LRRC45 LRRC46 LRRTM4 LTV1 LYZL4 MACF1 MAF1 MAGEB6 MAGED1 MAGI3 MANF MAP1B MAP3K19 MAP3K6 MAP9 MAPT MARK1
MATR3 MBD6 MC1R MCF2L MCM3AP MDN1 MEGF8 MEPE MET MFSD2A MFSD8 MGAM MIA3 MIB2 MICAL2 MINDY4 MMP19 MMP3 MON1B MPND MPPED2 MREG MRPL24 MS4A1 MSN
MST1 MSTN MTCL1 MTMR4 MTOR MTREX MUC16 MUC17 MUC19 MUC21 MUC3A MUC3B MUC4 MXRA5 MXRA8 MYH2 MYO18A MYO1F MYO5C MYO6 MYO9A MYOCD MYOM2 MYOT NARS2
NAT2 NAV2 NBEA NBEAL1 NBN NBPF20 NCKAP1 NCKAP5L NCOA6 NEGR1 NHLRC2 NHSL1 NIBAN2 NLGN3 NLRC5 NLRP1 NLRP13 NOD2 NOL4 NOS3 NPAT NPRL3 NPY5R NRM NRN1L
NSA2 NSFL1C NUCLEOLIN NUF2 NUMA1 NUP155 NUP42 NXPH2 NYAP2 OBSCN ODAD1 ODC1 OGDHL OLFM2 OR10G4 OR10S1 OR10T2 OR10V1 OR2A4 OR4A47 OR4C13 OR4S2 OR51M1 OR52J3 OR5H14
OR6C74 OR7C1 OR8H1 ORM2 OSBPL5 OTOG OTX1 PABPC3 PACSIN1 PAFAH1B2 PAM PAPLN PAPOLG PARP12 PARP14 PATJ PCDH11Y PCDH15 PCDH7 PCDH9 PCDHA11 PCDHB11 PCDHB2 PCDHGA11 PCDHGA7
PCDHGA9 PCDHGB2 PCDHGB4 PCDHGB6 PCDHGB7 PCK1 PCLO PDCD6IP PDE4B PDE4DIP PDE7A PDILT PDK4 PEAR1 PEG3 PFKM PGR PHKA1 PHLDB2 PHTF1 PIAS2 PICALM PID1 PIEZO2 PIP5K1B
PKD1 PKD1L1 PKHD1 PKN3 PKP1 PLA2G4A PLA2G6 PLBD1 PLCB1 PLCE1 PLCH1 PLEC PLEKHG6 PLEKHN1 PLK2 PLSCR2 PNLIPRP1 POLR1A POLR2M POU4F3 PPFIA2 PPL PPP1R9A PPP6R1 PPP6R2
PPT1 PRAMEF19 PRB2 PRDM2 PRKRA PRLR PROC PRUNE2 PSAPL1 PSG9 PSMD13 PTPRM PTPRT PTPRU PTPRZ1 PXDN PXDNL RAB34 RAB3GAP1 RAI14 RALBP1 RALGAPA1 RANBP2 RASGRP1 RBM11
RBM23 RBPJL RC3H1 RCBTB1 RELN REN RERE RFC5 RFX8 RGS12 RGS22 RHAG RHOBTB2 RHPN2 RILP RIPOR2 RNF169 RNF17 RNF19B ROBO2 ROS1 RP1 RP1L1 RPL29P12 RPL7A
RPS11 RSPH6A RSRC2 RTTN RUNX2 RXFP3 RYK RYR2 RYR3 S1PR2 SACS SBNO1 SCN10A SCN2A SCN8A SDK1 SDK2 SEC16B SEL1L2 SEMG1 SEPTIN10 SEPTIN4 SERHL2 SERPINA11 SERPINA9
SERPINB2 SET SETD7 SFN SFTPA2 SH2D5 SH3BP5L SIGLEC1 SIMC1 SIPA1L3 SIRT5 SLAMF8 SLC11A2 SLC12A1 SLC13A3 SLC16A2 SLC16A7 SLC17A6 SLC19A3 SLC22A24 SLC25A21 SLC25A25 SLC35F1 SLC46A1 SLC49A3
SLC4A3 SLC4A8 SLC6A5 SLC6A9 SLC7A4 SLC9A9 SLC9C2 SLF1 SLFN12L SLFN13 SLIT1 SMAD3 SMAP2 SMC3 SMOC2 SNRNP200 SORCS1 SOX11 SPATA31D1 SPATA31D4 SPHKAP SPO11 SPPL2A SPTA1 SPTAN1
SRRM1 SS18L1 SSTR5 STAB1 STAT3 STIP1 STK31 STOX2 STRIP2 STX2 STXBP2 SUGP1 SUZ12 SYCP3 SYN2 SYNE2 SYT12 SYTL5 TACC2 TAS1R2 TAS2R19 TAS2R40 TBC1D22A TBC1D4 TBC1D7
TBC1D8 TBL3 TBXT TCF7L1 TCF7L2 TDO2 TDRD9 TEKT3 TEKT5 TELO2 TENM2 TENT4B TEP1 TERF1 TET3 TEX15 TF TGFB2 THNSL2 TIMCC TLCD2 TM9SF1 TM9SF4 TMEM196 TMEM68
TMPRSS4 TNFAIP2 TNFSF13B TNS1 TNXB TOGARAM2 TPH1 TPTE2 TRHR TRIM45 TRIM48 TRIM51 TRIM60 TRIM61 TRIM67 TRIML1 TRIP12 TRPM4 TRPM8 TSPAN16 TTC22 TTC3 TTLL1 TTLL6 TTN
TUBB3 TUBB6 TXLNB TXNDC15 TYRO3 UACA UAP1L1 UBE4B UBN2 UBQLN3 UBR4 UGGT2 UNKL URB2 USF3 USP36 USP40 USP45 UTP20 VARS1 VCAN VCPIP1 VNN1 VPS13B VSIG10
VWDE WDHD1 WDR44 WDR48 WDR59 WDR87 WDTC1 WRN XIRP2 XKR9 YBX1 YES1 ZBTB20 ZBTB49 ZC3H14 ZC3H18 ZCCHC8 ZDBF2 ZFP42 ZFYVE26 ZFYVE27 ZIM2 ZKSCAN1 ZKSCAN7 ZMYM4
ZMYND8 ZNF12 ZNF208 ZNF212 ZNF215 ZNF224 ZNF229 ZNF239 ZNF252P ZNF28 ZNF281 ZNF287 ZNF292 ZNF341 ZNF350 ZNF419 ZNF429 ZNF439 ZNF445 ZNF451 ZNF496 ZNF518B ZNF521 ZNF544 ZNF57
ZNF618 ZNF639 ZNF646 ZNF684 ZNF724 ZNF831 ZNF850 ZNFX1 ZSCAN30 ZZEF1
